# MELOXICAM

Organism: Homo sapiens
Source: Probes & Drugs

Targets (9):
- EDNRA (endothelin receptor type A): biochemical pActivity 4.87
- AMPC: biochemical pActivity 4.4
- GLA (galactosidase alpha): biochemical pActivity 4.35
- G6PD (glucose-6-phosphate dehydrogenase): biochemical pActivity 4.2
- PGD (phosphogluconate dehydrogenase): biochemical pActivity 4.61
- PTGS2 (prostaglandin-endoperoxide synthase 2): inhibitor; biochemical pActivity 6.31; cellular pActivity 6.03; drug target
- ABCB11 (ATP binding cassette subfamily B member 11): cellular pActivity 4.11
- GSR (glutathione-disulfide reductase): biochemical pActivity 4.88
- PTGS1 (prostaglandin-endoperoxide synthase 1): inhibitor; biochemical pActivity 4.44; cellular pActivity 5.88
